Organism: Candida parapsilosis CDC317
Source: Gene Ontology annotations
Aspect: biological process
Evidence codes: IEA electronic annotation

Genes annotated directly: acts upstream of or within, IEA (9):
BMH1, CDC6, CPAR2_407680, CPAR2_603660, DDC1, MEC1, ORC1, RAD53, RFC2

GO term: mitotic DNA replication checkpoint signaling
A signal transduction process that contributes to a mitotic DNA replication checkpoint.
Identifier: GO:0033314
Synonyms: mitotic cell cycle DNA replication checkpoint; mitotic DNA replication checkpoint; S-M checkpoint; S-M DNA replication checkpoint; signal transduction involved in S-M checkpoint
Parent terms: is a DNA replication checkpoint signaling; is a mitotic DNA integrity checkpoint signaling; is a mitotic G2/M transition checkpoint
